GAD Gene-Disease Associations
Organism: Homo sapiens
Source: Harmonizome
Gene-disease associations curated from genetic association studies

## prepulse inhibition
The process in which a startle magnitude is reduced when the startling stimulus is preceded by a low-intensity prepulse. (Gene Ontology, GO_0060134)
Genes: NRG1

## oral squamous carcinoma
disease cluster belonging to disease group cancer (Genetic Association Database)
Genes: TP53

## cryptorchidism; infertility, male
disease cluster belonging to disease group developmental (Genetic Association Database)
Genes: LHCGR

## dupuytren contracture
An abnormality of the hand resulting from contracture of the palmar fascia with a fixed flexion deformity of the metacarpophalangeal (MCP) joints and the proximal interphalangeal (PIP) joints. (Human Phenotype Ontology, HP_0005679)
Genes: DUXA, EIF3E, EPDR1, TIMP2, WNT2

## hyperpigmentation
excess of pigment in any or all tissues or a part of a tissue (Mammalian Phenotype Ontology, MP_0001188)
Genes: KIT

## altered urinary albumin/creatinine values
disease cluster belonging to disease group renal (Genetic Association Database)
Genes: BDKRB2

## neonatal hyperbilirubinemia
A pigmentation disease characterized by a high level of bilirubin in the blood, causing a yellowing of the skin and other tissues of a newborn infant. (Human Disease Ontology, DOID_2383)
Genes: UGT1A1

## receptors, leptin
disease cluster belonging to disease group metabolic (Genetic Association Database)
Genes: LEPR

## peters' anomaly
A form of anterior segment dysgenesis in which abnormal cleavage of the anterior chamber occurs. Peters anomaly is characterized by central, paracentral, or complete corneal opacity. (Human Phenotype Ontology, HP_0000659)
Genes: PITX2

## hyponatremia
An abnormally decreased sodium concentration in the blood. (Human Phenotype Ontology, HP_0002902)
Genes: CYP2D6

## deficiencies of c6
disease cluster belonging to disease group other (Genetic Association Database)
Genes: C6

## oxidized phospholipids
disease cluster belonging to disease group metabolic (Genetic Association Database)
Genes: LPA

## radiation, uv, sensitivity to
disease cluster belonging to disease group unknown (Genetic Association Database)
Genes: MC1R

## intervertebral disk degeneration; intervertebral disk displacement
disease cluster belonging to disease group unknown (Genetic Association Database)
Genes: VDR

## astrocytoma; brain neoplasms; glioma; oligodendroglioma
disease cluster belonging to disease group cancer (Genetic Association Database)
Genes: TP53

## violent criminal behavior
disease cluster belonging to disease group psych (Genetic Association Database)
Genes: AR

## pharmacogenetics of cyclosporine
disease cluster belonging to disease group pharmacogenomic (Genetic Association Database)
Genes: ABCB1, ABCC2, CYP3A4, CYP3A5, NR1I2, SLCO1B1

## infertility
Inability to reproduce after a specified period of unprotected intercourse. Reproductive sterility is permanent infertility. (Experimental Factor Ontology, EFO_0000545)
Genes: AR, DAZ1, DDX25, MTHFR, SHBG

## craniocerebral trauma; injuries, craniocerebral
disease cluster belonging to disease group unknown (Genetic Association Database)
Genes: APOE

## prenatal environment exposure
disease cluster belonging to disease group reproduction (Genetic Association Database)
Genes: CYP1A1, CYP1B1, GSTM1, GSTT2

## omeprazole
A racemate comprising equimolar amounts of (R)- and (S)-omeprazole. (Chemical Entities of Biological Interest Ontology, CHEBI_7772)
Genes: CYP2C19

## introversion and neuroticism
disease cluster belonging to disease group psych (Genetic Association Database)
Genes: BDNF, SLC6A4

## pseudoachondroplasia
An osteochondrodysplasia that has_material_basis_in mutations in the COMP gene which results_in short limb dwarfism. (Human Disease Ontology, DOID_0080047)
Genes: COMP

## thromboangiitis obliterans
OMIM mapping confirmed by DO. [LS]. (Human Disease Ontology, DOID_12918)
Genes: MTHFR

## phenylketonuria/pku
disease cluster belonging to disease group metabolic (Genetic Association Database)
Genes: PAH

## acenocoumarol, sensitivity
disease cluster belonging to disease group pharmacogenomic (Genetic Association Database)
Genes: CYP2C9

## subacute g(m2) gangliosidosis
disease cluster belonging to disease group other (Genetic Association Database)
Genes: HEXA

## cryptococcosis
An opportunistic mycosis that results_in fungal infection and has_material_basis_in Cryptococcus neoformans or Cryptococcus gattii. (Human Disease Ontology, DOID_12053)
Genes: FCGR2A, FCGR3A, FCGR3B

## peptides, cyclic
disease cluster belonging to disease group immune (Genetic Association Database)
Genes: BTNL2

## variegate porphyria
Genes: PPOX

